Organism: Homo sapiens
Source: Enrichr library PFOCR Pathways 2023
Set type: genes read from a pathway figure of a published paper
Resource: https://pfocr.wikipathways.org/

Genes (20):
CSDE1 EGF EGFR EGLN1 EGLN2 EIF4E FH FLNB HDAC1 HIF1A IRS1 MAML3 MAX MDH2 MYC NF1 TMEM127 TSC1 TSC2 VHL

Gene list: PMC6795182 F1
Study: PMC6795182
